abnormal anterior cardinal vein morphology
Mus musculus, Mouse Genome Informatics, Mammalian Phenotype annotations of single-gene genotypes

any structural anomaly of the two paired veins draining the cephalic part of the body

Identifier: MP:0004784
Parent terms: is a abnormal cardinal vein morphology

Genes whose perturbation gives this phenotype (11):
- Gli3 (GLI-Kruppel family member GLI3): Gli3<Xt>/Gli3<Xt> PMID:6049666
- Nr2f2 (nuclear receptor subfamily 2, group F, member 2): Nr2f2<tm1Tsa>/Nr2f2<tm1Tsa> PMID:10215630
- Pik3ca (phosphatidylinositol-4,5-bisphosphate 3-kinase catalytic subunit alpha): Pik3ca<tm1Nbm>/Pik3ca<tm1Nbm> PMID:15687236
- Flt4 (FMS-like tyrosine kinase 4): Flt4<tm1Ali>/Flt4<tm1Ali> PMID:9794766
- Wasf2 (WASP family, member 2): Wasf2<tm1Tta>/Wasf2<tm1Tta> PMID:12879075
- Mycn (Mycn proto-oncogene, bHLH transcription factor): Mycn<tm1Fwa>/Mycn<tm1Fwa> PMID:1459450
- Efnb2 (ephrin B2): Efnb2<tm1And>/Efnb2<tm1And> PMID:11880349; Efnb2<tm3.1Kln>/Efnb2<tm3.1Kln> PMID:11163240
- Ephb4 (Eph receptor B4): Ephb4<tm1And>/Ephb4<tm1And> PMID:10518221
- Acvrl1 (activin A receptor, type II-like 1): Acvrl1<tm1Dyl>/Acvrl1<tm1Dyl> PMID:12941632
- Rbpj (recombination signal binding protein for immunoglobulin kappa J region): Rbpj<tm1Kyo>/Rbpj<tm1Kyo> PMID:15466160
- Dll4 (delta like canonical Notch ligand 4): Dll4<tm1Jrt>/Dll4<tm1Jrt> PMID:15466159; Dll4<tm1Grid>/Dll4<+> PMID:15466160
